Transcription factor: SOX18 (SRY-box transcription factor 18)
Species: Homo sapiens
Database: ChEA3 tissue library, endocrine glands
Content: genes co-expressed with the factor in samples of this tissue

Co-expressed genes (300):
FAM167B, TNFSF12, GARIN5A, NHERF2, UNC93B1, RASD2, COXFA4L2, ABHD14B, TNFSF13, NINJ1, SUSD2, ZNF467, C1QTNF5, RAB11B, USF2, VWA1, GIPC3, SSBP4, PLVAP, TMEM204, DAPL1, ZNF865, RAMP2, COX4I2, RTP4,
CCDC106, DDAH2, F8A1, ZNF837, CYGB, PTP4A3, ARHGEF15, UCK1, MACROD1, RAB25, ZNF524, ELFN1, PAXX, CLEC3B, HNRNPA0, GPR27, S100A1, UBE2QL1, SCX, CASKIN2, PPP1R7, HNRNPUL2, AQP1, CTBP1, SORBS3,
GPR108, AK8, ENG, LSR, SERPING1, AC072052.7, TMT1B, INHBB, TLE5, AGPAT2, LKAAEAR1, NAALADL1, SIGIRR, TMEM176A, ORMDL3, SART1, NOP53, DYNC2I2, PPARD, CRIP2, OR51E1, SEMA3G, CD164L2, FOXP4, ZNF580,
S100A13, RP11-848P1.7, THEM5, RAMP3, LHPP, ZNF428, TPPP3, IGFBP6, SLC38A10, AP1M2, PLEKHA4, HPSE2, XXCOS-LUCA11.5, HDAC7, PPM1M, SDF4, SCRN2, AEBP1, AGTRAP, AIP, ASPNAT, HEY2, CNKSR1, NES, SSH3,
ABTB1, ZNF219, NAB2, FBRS, EPHB6, SLC22A17, SCN4B, PGAP3, RING1, PPDPF, BDH2, RPL3, CD34, PATZ1, CHMP6, NFKBIL1, CAMSAP3, SLCO2A1, RIPPLY1, NPC2, ERP27, EML3, ZNF319, C3orf36, PCGF2,
RALY, RSPO4, OGFR, MEPCE, APLNR, ANKRD65, DNAJB2, PRSS8, NCK2, MOB2, GNB2, AC012314.1, AC012314.2, AC012314.3, AC012314.4, AC012314.5, AC012314.6, CAPNS1, EFHD1, PLPP1, IGFALS, SEMA3F, DUOXA1, ROBO4, CLDN3,
AKT1, MXRA8, ZER1, RP4-798A17.5, ADPRH, ACOX2, FKBP8, UBTF, CPTP, ZNF48, DUS1L, C2CD4D, ECSCR, BCL2L10, GGT1, CD248, ZNF575, CDIPT, TMEM141, SHFL, LGALS3, EFHD2, MBD6, INPP5K, MED29,
CITED1, DLX3, PLXND1, BRAT1, CHMP2A, GSDMD, TADA3, VASN, FIZ1, TNFRSF4, PYGO2, RNF224, RAB34, AC255361.1, EPS8L1, MMP23B, TAF6L, NAPRT, CASP12, UBTFL6, EMC10, MAP3K11, LPAR5, LDOC1, IGSF8,
HIGD1B, ZBTB42, GNAS, ABHD14A, CLIC3, S100A4, TRIM60P17, DCST2, MARCKSL1, LTBP3, CCL17, TIMP1, STING1, RP11-136C24.3, ASMTL, LCNL1, ABHD17A, METRN, RP5-877J2.1, PRKCSH, SYCE1L, PRR14, CD81, AQP5, ENTPD2,
MFSD6L, B3GALT4, TMEM125, SIX5, OR7E28P, CCHCR1, PRR15, LOC401913, GPR4, RSAD1, TSTD1, LMTK3, DTX3, ZFYVE28, ARHGEF19, TNFRSF1A, MAGEF1, LCN12, LCN6, GNL1, SP5, FBXL14, RUSF1, ZNF768, CRB2,
HMGB3P24, KRTCAP3, HIRIP3, RPS4X, HPN, FBXO44, VSIG2, ATN1, ZNF513, ARHGEF40, NOXA1, TNFSF12-TNFSF13, NALF2, PCDH12, CH507-9B2.9, AC010646.3, LRCH4, HCN4, UBXN6, CIMIP6, BNIP3P15, CENPB, CD63, PIP5K1C, TRIM8,
TCN2, PIGQ, KLHDC8A, RP11-302F12.1, GGT5, SSTR3, KLHL22, TP53I11, SPRYD3, CRTC1, GTF2IP9, RHPN1, KRTAP5-10, RNPEPL1, FLOT1, WDR6, ERFE, IRF3, PBX2, KIF22, DENND6B, WBP1, AC005154.8, PHF1, A4GALT
